Organism: Aspergillus nidulans FGSC A4
Source: Gene Ontology annotations
Aspect: cellular component
Evidence codes: IBA biological aspect of ancestor; IEA electronic annotation

Genes annotated directly (6):
- ANIA_01382 (ICE2 family protein): is active in, IBA
- ANIA_03424 (oxysterol-binding protein related protein OSH3): is active in, IBA
- ANIA_04208 (putative sterol o-acyltransferase (APE2)): is active in, IEA
- ANIA_04992 (phospholipid:diacylglycerol acyltransferase): is active in, IBA; IEA | located in, IEA
- ANIA_07571 (Mechanosensitive ion channel family): is active in, IEA
- ANIA_09063 (uncharacterized protein): is active in, IBA

GO term: perinuclear endoplasmic reticulum
The portion of endoplasmic reticulum, the intracellular network of tubules and cisternae, that occurs near the nucleus. The lumen of the perinuclear endoplasmic reticulum is contiguous with the nuclear envelope lumen (also called perinuclear space), the region between the inner and outer nuclear membranes.
Identifier: GO:0097038
Synonyms: perinuclear ER
Parent terms: is a cellular anatomical structure; part of endoplasmic reticulum; part of perinuclear region of cytoplasm
